# regulation of cell proliferation involved in heart morphogenesis

Organism: Homo sapiens
Source: Harmonizome dataset GO Biological Process Annotations
Set type: biological process
Association: gene-biological process associations from curated gene annotations
Measurement: association by literature curation

Any process that modulates the frequency, rate or extent of cell proliferation involved in heart morphogenesis. (Gene Ontology, GO_2000136)

Genes (14):
- HAND2 (heart and neural crest derivatives expressed 2)
- EYA1 (EYA transcriptional coactivator and phosphatase 1)
- SOX9 (SRY-box transcription factor 9)
- BMP10 (bone morphogenetic protein 10)
- TBX1 (T-box transcription factor 1)
- SIX1 (SIX homeobox 1)
- TBX5 (T-box transcription factor 5)
- BMP4 (bone morphogenetic protein 4)
- CTNNB1 (catenin beta 1)
- RBPJ (recombination signal binding protein for immunoglobulin kappa J region)
- LRP6 (LDL receptor related protein 6)
- ISL1 (ISL LIM homeobox 1)
- HES1 (hes family bHLH transcription factor 1)
- SMAD4 (SMAD family member 4)

Link: http://amigo.geneontology.org/amigo/term/GO:2000136
